# Chronic Osteomyelitis

Organism: Homo sapiens
Source: Harmonizome dataset DisGeNET Gene-Disease Associations
Set type: disease
Association: gene-disease associations curated from genetic association studies
Measurement: genetic association by data aggregation from genome-wide association and other genetic association studies

Genes (21):
ACYP2 CRP FOXP3 IKBKG IL1B IL2 IL2RA IL4 IL6 ISG20 LAG3 MYNN NANS SMUG1 STAT5A STAT5B STMN1 TNF TSPAN31 TXNDC12 ZBTB46

Link: https://www.disgenet.org/browser/0/1/0/C0008707
